Cdk9 (cyclin dependent kinase 9) (part 3 of 3)
Mus musculus, TFLink, small- and large-scale evidence

Targets, continued:
Socs2, Mier1, Naa35, Tulp4, Lipe, Slc6a6, Slco3a1, Btbd9, Ccl17, Sp2, Maea, Tax1bp1, Fam98b, Arfrp1, Cops3, Drc10, Pgp, Ppp1cb, Rack1, Rnf217, Lmod1, Syngr1, Lsm14a, Ddx55, Tmem62,
Tent4b, Tmem63a, Txnrd3, Magi1, Cog8, Numb, Cd9, Zscan26, Atp6ap1, Tmem42, Zfp871, Ngdn, Rap1gap, Sntg2, Cep89, Arl6, Uap1, Zfyve19, Gemin7, Klc1, Pcna, Usb1, Map3k12, Pi4k2a, Lmtk2,
Grb2, Iqgap2, Ccdc90b, Rnf44, Upf1, Cldn12, Brwd1, Noc2l, Thap7, Lars1, Tmc7, Nkx6-1, Rcor2, Txn1, Zfp553, Fam193a, Chchd4, Ubash3a, Jmjd7, Asb7, Celsr1, Arfgef2, Celf1, Mvd, Gas2,
Ptgr2, Ube2q1, Prkab1, Pias2, P2rx6, Cwc27, Nedd4, Abca1, Prkcb, Ubr3, Dcaf8, Rab5if, Cdc123, Spg11, Snap47, Ssc4d, Nelfe, Bcl7a, Slc10a7, Me2, Szt2, Hnrnpa1, Kntc1, Dst, Rps2,
Gm5617, H2bc9, Sirt7, Trmt10b, Atp5mk, Aebp2, Lrrfip2, Zfp11, Mmaa, Nmt2, Slc25a21, Ddc, Adam15, Fgd3, Rpl4, Vps16, Fchsd2, Stub1, Psmc3, Snrnp48, Snx2, Zfp568, Trib3, Ccdc92, Yars1,
Pabir1, Itsn2, Brsk2, Pygo2, Fzd9, Psmd5, Zfp426, Lmo1, Gng8, B930094E09Rik, Txnl1, Mmp2, Vps9d1, Aldh16a1, Prkaa1, Serp1, Coq8b, Zdhhc17, Pxdn, Dynlrb2, Atosa, Mtrf1l, Tmem40, Hsp90b1, Dus2,
Zim1, Thbs1, Sptan1, Fto, Itprip, Gpn3, Dcph1, Pkn3, Setd7, Gdf6, Tnfaip8, Smcr8, Trim35, Tmem70, Cul3, Ctbs, Eif4a3, Brca1, Vsig10, Disp2, Siva1, Limd2, Zw10, Sptbn1, Taf5l,
Cstad, Pus3, Fdps, Orai3, 4930524J08Rik, Pex19, Pim3, Megf6, Zfp799, Adk, Spcs3, Mat2a, Get1, Nectin2, Ccl7, Pced1b, Irag2, Ppfibp2, Lmbrd1, Pik3c2a, Opn3, Dipk2a, Arcn1, Psmd11, Rps27l,
Brpf1, Hdac5, Smad3, Aff1, Cdpf1, Mynn, Casp4, Hspa12a, Gm20708, Rbbp7, Faap20, Agrp, Phactr4, Kat2b, Shld2, Creb5, Esf1, Rnf220, Cnpy3, Cnbp, Kctd21, Csrp1, Ttll5, Nlgn2, Lrrc46,
Rplp1, Mamdc4, Rad51, Pdcd6, Elk1, Mprip, Tmem219, Gpd2, Nr4a3, Mapk7, Tmsb10, Ypel2, Pnpla3, Sntg1, Itprid2, Btf3, Samd13, Ctsb, Gtf2a2, Arl8a, Atp5mc2, Bcs1l, Wdr48, Gm49342, Cklf,
Zfp940, Ndrg1, Cav2, Tjp2, Prkd2, Pigw, Acsl3, H2ac21, Paqr5, Zfp524, Zfp174, Zhx2, Rpl13, Sepsecs, Rps8, Cfap57, Ppm1a, Gpn1, Tmem260, Exosc7, Slc2a13, Zbtb8b, Map3k6, Zfp281, Mylk3,
Cyth2, Arfgap2, Hacd1, Atp8b3, Poc5, Mcm3ap, Ankrd13a, Kcnk6, Ranbp10, Pold1, Aspa, Tnfrsf9, Efhd2, Stom, Maf, Dnttip2, Rab3d, Camsap2, Oat, Cdyl, Mpzl1, Pex1, Smurf2, Cmc2, Gm5113,
Guf1, Kdm1b, Hes1, Ank2, Sntb2, Als2, Sipa1l1, Dock4, Slc66a3, Cilk1, Wdr70, Smpd4, Pym1, Ankrd13c, Gfod1, Kpna4, Slc2a4, Cep44, Kif20b, Dux, Ctns, Ppil4, Ndufa9, Mki67, Atp5pf,
Rrp1b, A930002H24Rik, Tmem191, Prr5, Sema4a, Nt5c3b, Mcu, Slc16a6, Ctla2b, Gbp4, Rhoq, Tfrc, Zfand2a, Mocs1, St3gal3, Cfap126, Ube2z, Tbc1d2, Snx15, Coq7, Tesk2, Rft1, Scamp3, Frs3, Nol4l,
H3c1, Kiz, B3galt1, Ifitm2, Psmc4, Slc27a3, Emsy, Atp6v0b, Sh2b1, Large2, Tmem71, Gins3, Slc20a1, L3mbtl2, Cul5, Gramd1b, Atg4c, Dera, Dennd2c, Rin1, Selenok, Aatk, Wapl, Srrd, Zfp451,
Rfx1, Herc3, Fbxo21, Prkce, Pnpla8, P4hb, Lyrm2, Ncoa6, Rnd3, Gne, Spmip7, Smo, Kif18b, Havcr2, Snapc2, Tspan17, Nsmce2, Commd9, Trim46, Sh3bp5l, Eml5, Adprm, Pole4, Rap2a, Inca1,
Spdye4b, Memo1, Atp5mg, Rhebl1, Ccdc85c, Ttbk2, Glce, Sco2, Trim37, Sub1, Nup205, Fam53a, Faxc, Wdr36, Arid2, Atp13a2, Xkr5, Angel1, Atp5pd, Rasd1, Creld1, Ahnak2, Bmi1, Mrpl33, Tmem267,
Zfp24, Khdrbs1, Tlcd2, Gsk3b, Pbx3, Kif19a, Cd164l2, Vcan, Ccdc32, Foxj2, Scx, Alkbh5, Ccdc117, Ppil3, Rasa3, Pcbp1, Sumf2, Slc31a1, Nsmce1, Gan, Zfand5, Tgif2, Sel1l, Tmem192, Xndc1,
Gm43517, 3110001I22Rik, Plk2, Rflnb, Tcf4, Lig4, Notch1, Rnmt, Ly6g6c, Dnajc10, Ndufa7, Aacs, Dnaaf5, Mims2, Tmem242, Aftph, Elmod3, Gpr137c, Triap1, Sys1, Ddx59, Ranbp2, Cd2bp2, Tnfrsf1b, Nbas,
Atxn10, Tnpo3, Trmu, Ap4b1, Gpr153, Agfg1, Slc30a4, Ninj1, Id3, Gnpnat1, Sirt6, Clpp, Tfcp2, Snph, Trps1, Magi3, Sftpb, Gpr132, Spring1, Scamp4, Gale, Safb2, Nras, Ppp1r3b, H2bc14,
Wdr83, Mrps25, Rpl38, Snx4, Ipo8, Wdr11, Ambra1, Rab33b, Mtrex, M6pr, Cdc6, Tsnax, Phyhipl, Thrb, Epb41l5, Dhx8, Atp6v1e1, B3galt6, Ubr2, Larp4b, Ahcyl2, Capn15, Mcee, Hspa8, Slc9a1,
Zfp592, Cdkn1c, Aasdh, Ubc, Moap1, Ap1s3, Aco2, Rsf1, 2210016L21Rik, Arhgap29, Rad21, Stx3, Dcaf10, Mrps14, Atp5f1e, Itpr2, Sox21, Gabpb1, Hinfp, Ift46, Lpin1, Mtmr12, Gnpda1, Fv1, Etfb,
Fbxw9, Hspg2, Fzd3, Fbxo32, Rnf126, Ppara, Pdxp, B3galnt2, Taok1, Ephb6, Map2k2, Uba6, Bsg, Sbno2, Dph3, Dnajc18, Pdik1l, Eea1, Ccnyl1, Ctla2a, Ehd1, Aarsd1, Gramd2b, Ftdc2, Defb2,
Bnc2, Nin, Mmadhc, Gtf2h4, Cct3, Malsu1, Ripor1, H2ac6, Gtpbp3, E2f1, Aurka, B3glct, Rnd2, Pdlim7, Actr10, Rara, Zmat1, Ubxn4, Klhl15, Tm7sf2, Atrnl1, Inpp5d, Ptma, Oprd1, Endov,
Cep41, Arl5a, Dsn1, Gzmc, Zfp111, Srek1ip1, Mrpl17, Nhlrc3, Lix1l, Pwwp2b, Gm10718, Camk2d, Donson, Ergic2, Zfat, Cep57, Rfxap, Ercc8, Natd1, Glipr2, Zfp507, Nceh1, Slc25a42, Atf5, Tbrg1,
Ppig, Hmox1, Syt10, Hmcn2, Cdk7, Tppp, Mfsd11, Zwilch, Dna2, Oaz2, Ccnl2, Isoc2a, Arhgef10l, Mex3c, Ect2, Snx13, Alkbh1, Aimp2, Fitm2, Fam219b, Fbxw8, Otud7b, Gpr137b, Pcgf1, Nt5c,
Heca, Arpc4, B3gnt7, Ift56, Pgls, Filip1l, Scpep1, Arpc1b, Ranbp17, Zbtb45, Nln, Dcp2, Acer3, Rnf19b, Plekhh3, Xpr1, Usp38, Gaa, Pan2, Mrpl12, Trappc13, Tapbp, Fam32a, Chd2, Rbm3,
Ankrd42, Echdc1, Afg3l2, Cnnm2, Ptp4a1, Pnpla2, Lgalsl, Ndufs7, Fbxo22, Atp6v0e, Cep170, Asph, Ncdn, Adat1, Phtf2, Dgka, Rfx7, Pkn2, Cd47, Rgmb, Fbxl7, Mrpl24, Hps6, Tmem94, Prkag3,
Fbxo24, Fpgs, Hic2, Arhgef39, Maff, Syne2, Ifi203, Golga7, Mark3, Magi2, Ell2, Bcas3, Gm27021, Kcnn2, H1f4, Ubxn1, Best1, Bnip1, Abcd1, Inpp5b, Brd3, Mafa, Gm10644, Neurl4, Naa20,
Catsperd, Nova2, Cox6c, Psmg1, Cep135, Nthl1, Dhps, Fam78b, Cyb561d2, Alas1, Ppcs, Inhca, Zfp563, Letm2, Pak1ip1, Immt, Odad4, Zfp414, Ahsa2, Cep85, Vdac2, Dhx30, Golph3l, Cgn, Stambpl1,
Chchd5, Amigo2, Oga, Dclre1c, Hectd1, Ermard, Atp6v1d, Cluh, Myo6, Gpr3, Fbxo6, Fbxl21, Alg5, Arhgap21, Gtf3c5, Odf2, Plcb4, Timp3, Ccnjl, Zgpat, Pfdn2, Recql4, Jam3, Dcaf15, Rad54l2,
Stpg2, Cbll1, Leng8, Gmfg, Mrpl14, Ntf5, Gatd1, Ddx51, Mrpl18, Mettl25, Msrb1, Slc5a6, Dusp2, Gm20422, Slc41a1, Naglu, Hdgfl2, Galk1, Cox17, Cdk13, Mpv17l2, Usp39, Senp5, Pdgfc, Fbl,
Asb13, Lcor, Cox18, Mettl22, Prkcq, Syde1, Btbd2, Mfap3l, Enc1, Prkcd, Tyro3, Tcte2, Lrrc8d, Fnbp1, Nagpa, Acadm, Dgcr2, Eif2b1, Fam111a, Wdr4, Rnf24, Fam53b, Ftl1, Cog7, Sec22a,
Unk, Zfp119b, Drg1, Lgals8, Arhgef1, Xpnpep3, Dgcr6, Vasn, Dcn, Tmem245, Ccdc62, Ovca2, Gpr137, Opa3, Snx17, Igfbp4, Socs1, Arhgap39, Cpeb3, Rgl2, Sike1, Ndufa12, Nek9, Inava, Oxsm,
Dvl1, Cops2, Kcnq3, Ikbip, Rbm43, Glmp, Rtn3, Nkap, Zdhhc2, Rap1b, Rxylt1, Uqcrq, Dpy19l3, Gpank1, P2ry2, Qdpr, Coa5, Mettl28, Cbx7, BC034090, Pikfyve, Ube2n, Tra2b, Tpk1, Secisbp2l,
Dctn5, Bhlha15, Abcd4, Dmac1, Nktr, H2ac4, Gm5627, Zfp148, Tmed1, Ankrd50, Capzb, Sf3b4, Zfp322a, Crat, Zfp26, Pacc1, Ccser2, Ttc17, Srsf7, Ythdf3, Actg1, Rps7, Plek, Tfam, Hmbs,
Slc35b1, Rex1bd, Synj2, Clstn1, Ilf2, Trip6, Cdk2ap2, Nutf2, Cdk5r2, Rsrp1, Prxl2c, Setd5, Tmem161b, Nop2, Etv5, Dpf1, Sgf29, Wbp11, Tubb5, Ier5l, Aqr, B9d1, Enpp6, Slc22a5, Smad1,
Cfap20, Prdx3, Dync1h1, Slc25a13, Mtpn, Anxa11, Prkca, Slc25a27, Rnf167, Hsd17b8, Usp21, Zfp846, Ash2l, Spg7, Fam98c, Rundc3b, Zfp617, Cdk5, Esco1, Zfyve28, Tmem11, Bcat2, Bod1l, Rassf4, Dock1,
Fat1, Zfp260, Fgf7, Wdr59, N4bp2l2, E2f3, Klf5, Mitd1, Cenps, Arl8b, Cd276, Plaa, Adipor2, Sri, Esrp2, Ttc9c, Reep6, Rbfa, Mapk8, Mars2, Arnt2, Gm527, Ncstn, Cyrib, Gm29609,
LTO1, Pelp1, Mettl8, Pigz, Pacs2, Tcf19, Gm28539, Shc1, Leo1, Hk1, Dgkh, Acer2, Psmb3, Cnih2, Ap3s2, Phrf1, Sh3rf1, Dolk, Spred2, Pum3, Lsm5, Ctu1, Gm9903, C1ql4, Prkar2a,
Cdr2, Zfp992, Rprd2, Ppid, Mfap3, Srp19, Oit3, Lmnb2, Arrdc4, Cad, Serpinc1, Bltp3b, Lima1, Paqr8, Nop56, Ncoa5, Garem1, Cdca7l, Mrps30, Sympk, Slc24a3, Med14, Rab11a, Basp1, Gpam,
Zfp9, Arap2, Ino80d, Mrpl9, Fah, Mrps10, Ca13, E2f2, Napg, Gm37240, Sirt1, Ppargc1b, Ric1, Dnajc17, Tjp1, Fbn1, Ccng2, H2ac23, Nap1l3, Sipa1, Usp42, Cbr3, Zscan12, Ddx42, Ppp2r3d,
Rffl, Siral2, Zcchc10, Rabepk, Uvrag, Nr2c2, Osgepl1, Retreg2, Nup107, Abcc5, Lztfl1, Rpap1, Pkig, Rrp36, Rmp64, Stam, Vcpip1, Il13ra2, Rpusd4, Eloc, Rad17, Gm28036, Maf1, Bicd1, Bcap29,
Pqbp1, Gtf2e2, Colgalt1, Haus5, Crip2, Synm, Pus10, Mrps27, Tlcd5, Tspoap1, Plekha7, Slbp, Fbf1, Rps25, C8g, Psme3, Clcn7, Selenof, Clcc1, Zfp346, Braf, Meiosin, Ckap5, Aggf1, Morc2a,
Srebf1, Copg2, Mef2a, Atl1, Nsun6, Ptprn2, Klhl12, Adamts1, Vcpkmt, Plekhh1, Ppat, Lta4h, Zbtb18, Gm20517, Scyl2, Ncoa4, Tbc1d9b, Prr3, Usp16, Ewsr1, Ccdc137, Slc12a9, Slc11a2, Axdnd1, Msh3,
Uso1, Pard3b, Kdm8, Mex3b, Hmgn2, Clhc1, Snx7, Col18a1, Paox, Zup1, Tcea1, Fscn1, Ccdc186, Rnf14, Cops8, Nfya, Lrrc2, Tlk1, Nt5m, Fbxl14, H2ac11, Bora, Asf1a, Zbtb8os, Pstk,
Engase, Pmm1, Os9, Ndufa2, Erc1, Mon1b, Tcf3, Efemp1, Scd2, Ccdc43, Kcnc1, Asah1, Gabarapl2, Maskbp3, Rps6kb1, Trappc2b, Abhd12, Zfp688, Zfp729a, Supt5, Tmem132c, Sltm, Tsfm, Ttc33, Marchf6,
Slc31a2, Prpf38b, Tor1aip2, Tmem119, Bcar3, Atp10d, Sec22c, Kctd2, Nr2c2ap, Atg12, Nvl, Nr4a1, Fam50a, Tatdn1, Isca2, Nprl3, Ccpg1, Ccdc171, Sec31a, Sdha, Abcb6, Zfp975, Cdc42se2, Cpne7, Msl1,
Raly, Rps10, Prpf18, Arhgap18, Asb3, Zfp518a, Kdm3a, Nudcd2, Tbcb, Echdc3, Polr1d, Slc33a1, Zfp513, Zfp236, Srgap2, Cav1, Sap30, Paqr7, Usp15, Fnbp1l, Hnrnpu, Rora, Clcn6, Arhgef19, Lpcat1,
Ubl4a, Ubr4, Lmf1, Slc43a1, Polr3gl, 4930404H24Rik, Dars2, Nae1, Etfrf1, Coxfa4, Ybx1, Vopp1, Iqch, Kctd20, Dnajc25, Mcat, Tanc2, Rfesd, Med6, Xtbd1, Ampd2, Sgk1, Gla, Prxl2b, Bola1,
Arhgef11, Gkap1, Nup188, Steap2, Tubgcp5, Uhmk1, Lmo4, Ppan, Lonrf1, Lrrc3, Rasal1, Tob1, Rab3ip, Lrrc20, Polr1a, Kcnj8, Chmp4b, Crk, Kif20a, Fgf10, Gmps, Kank3, Exd2, Mboat2, Arhgap33,
Apaf1, Psmd7, Bbs2, Dennd3, Mocs2, Npy4r, Lsm2, Tab2, Mettl3, Mvk, Zbtb6, Scfd2, Srxn1, Snx25, Marchf8, Shroom3, AA474408, Tpra1, Scnm1, Clp1, Dhx9, Fam120a, Rab23, Loxl3, Capza1,
Yod1, Ormdl3, Atp13a3, Yrdc, Akap10, Prmt5, Smyd2, Rpl23a, R3hdm2, Ube2j2, Trim59, Rabep1, Sc5d, Map4, Usp8, Fiz1, Cish, Rtraf, Ift38, Dhrs7, Mrps23, Gstm7, Mettl17, Eif2ak4, Tmem177,
Atg16l2, Tmed10, Zfp961, Bltp1, Gm20458, Wwox, Rab5a, Tom1l2, Vrk1, Zfp457, Rragc, Pdpk1, Sspo, Alad, Mthfsd, B4galt5, Rpgrip1l, Rabgef1, Ereg, Lrrc19, Slc36a4, Angel2, Man1a2, Taf13, Stag2,
Nfkb2, Necap1, Cd83, Cct7, Znrf1, Dusp9, Lrrk1, Fam162a, Pip4k2a, Vkorc1l1, Knl1, Naa30, Rbm27, Nudt7, Thap12, Trim25, H2bc22, Dexi, Megf9, Phb2, Myd88, Zfp219, Erp29, Prmt3, Akt1s1,
Sbsn, Stxbp6, Ccdc6, Entpd1, Pnp, Tmem38b, Abcf3, Jade2, Srsf5, Psmd6, Scn2a, Fam220a, Cep63, Rdh5, Sqle, Sema3f, Arfgap3, Galnt10, Gcsh, Ncs1, Eed, Zfp784, Tulp1, Nr1d2, Lamp1,
4931422A03Rik, Abhd11, Tbc1d23, Casp9, Pofut2, Ing5, Zfhx2, Suds3, Ppm1b, Trrap, Atpaf2, Pttg1, Tgoln1, Rps12, Fam217b, Cyp46a1, Dcun1d2, Ints10, Lrch3, Simc1, Polr1b, Tbrg4, D2hgdh, Rpp40, Cpsf2,
Ccdc149, Pnkd, Rnf31, Phc3, Ctsz, Dhdds, Tmem234, Tmem35b, Dis3l, Akap11, Dhrs13, Kctd15, Frmd5, Adcy9, Ganc, Rab11fip1, Atxn2, Cited4, Kri1, Rab5b, Lztr1, Tmem214, Fbxl3, Tent5a, Ywhae,
Tube1, Bet1, Abcd3, Gpsm1, Dnaaf19, Hexa, Kmt2e, Nbeal1, Slc8b1, Agk, Irak1, Zbtb37, Bcl7b, Id1, Tnik, Prpsap2, Slc25a33, Cbln3, Baiap2, Pofut1, Prkd3, Nudcd1, Aimp1, Slc60a1, Cx3cl1,
Fam219a, Fut8, Gpatch4, Evi5l, Pcdh10, Nipa2, Nsmce3, Fkbp9, Tpm2, Ubxn6, Rusc1, Idh1, Aida, Tti1, Banp, Atp6v0d1, Ddi2, Bud31, Pf4, Slc22a4, Syncrip, Tcf7l2, Chd6, Hcfc2, Rapgef3,
Man2c1, Bcl9l, Lbhd1, Otud4, Ntrk3, Foxn2, Ube3c, Vav2, Stk3, Srd5a3, Rfx8, Bag3, Mpp7, Crebzf, Cfap97d1, Stk11, Elovl4, Tanc1, B2m, Socs4, Oxr1, Itm2c, Cd28, Trnt1, Commd1,
Atp1b2, Pkd2, Zc3h13, Alg12, Dbi, Zfp282, Odc1, Zc3hc1, Utp15, Samd10, C1ql1, Dpy19l1, Enpp4, Nudt6, Ndufaf4, Rtn4, Cdc42ep4, Dnajc16, Skic2, Marchf7, Mpzl3, Fbxw5, Hnrnph2, Irf8, Zfand3,
Clock, Klhdc8a, Slc7a6os, Pi4ka, H1f3, Iqce, Pigu, Frg1, Ccdc33, Plcb1, Prdm9, Nbr1, Emc6, Serpinb6a, Zfp777, Ptpdc1, Myo1d, Sgpl1, Spa17, Ppa2, Mov10, Hook3, Tln1, Smn1, Cep57l1,
Grb10, Aars2, Cyth1, Cnst, Apbb1, Atp5pb, 2310061I04Rik, Cfdp1, Ralgps1, Draxin, Parm1, Gas2l3, Actr5, Nyap1, Zeb2, Manbal, Ddit4, Flnc, Dtd2, Ddx47, Lemd3, Gmds, Zscan2, Dzip1l, Timm23,
Bap1, Impdh2, Gin1, C2cd4c, Creld2, Isg15, Abhd5, Agap3, Acadsb, Slc3a2, Atp5f1d, Ift57, Tbl3, Kcnd3, Brix1, Tmbim4, Atg5, Mtf2, Pigg, Ift70b, Xpo7, Map3k14, Tcf12, Gen1, Srsf4,
Unc13b, Relb, Golga7b, Chka, Fkbp8, Drosha, Ro60, Cabyr, Eif5a, Rock1, Nhej1, Tead2, Mtx1, Srsf2, Pex6, Tbc1d5, Pot1a, Il10rb, Egln1, Sbk1, Ska2, Septin8, Larp4, Spopl, Polk,
Zfp583, Gpr155, Hmgxb4, Hjurp, Dpp8, Vps26b, Nr1d1, Eif4a2, Thg1l, Gm8108, Kcnk2, Ivns1abp, Bdp1, Vma22, Disc1, Drap1, Ufl1, Ptgs2, Commd10, Ranbp6, Wdr43, Nkiras1, Galnt7, Sumo2, Mettl2,
Rpusd2, Triqk, Dhx15, Pam, Zcchc2, Hemk2, Arhgef7, Slc1a5, Tspan3, Mpv17l, Spry2, Slc25a30, Trim3, Spag4, Srebf2, Cops4, Mfsd12, Aar2, Pex3, Ywhag, Poc1a, Srsf6, Atp9b, Rrbp1, Tbcc,
Zkscan4, Gm10406, Arrb2, Wbp4, Mad2l1, Pnisr, Abraxas2, Nampt, Atp6v1b2, Fkrp, Kifap3, Ccdc40, 4930535I16Rik, Pdcl3, Ap2s1, Zfp397, Klhl20, Smchd1, Gm28043, Mrps17, Shmt1, Ddx3x, Nudc, Iftap, Trub1,
Nup42, Hdac1, Gna11, Rps15a, Rars2, Tctn1, Traf5, Tctn3, Src, Cyb5d1, Heatr3, Pdia3, Ddx56, Tut7, Erich2, Fam241a, Trappc2l, Frmd4b, Atg101, Parva, Nim1k, Dnajb9, Btg2, Tab1, Gng5,
Rgl1, Topbp1, Slc25a3, Chst15, Cetn3, Tmem14c, Adnp2, Gdi1, Med26, Rnf216, Pip4k2b, Tfdp1, Cdc20, Gpat3, Ndfip2, Tspan4, Birc6, Tacc3, Nfia, Noa1, Myo1e, Cep72, Atosb, Cstb, Eef1d,
Ap3d1, Hmga1, Morn1, Rasal2, Hbp1, Trpc4ap, Arhgef2, Zfp956, Spsb1, Ap2a1, Psma6, Retreg3, Htatsf1, Hace1, Abitram, Kif11, Lrig2, Hid1, Arhgap45, Dynlt4, Rnf5, Irf2bpl, Apol8, Slc22a21, Ntaq1,
Fance, R3hcc1l, Chchd6, Eogt, Gadd45g, Phykpl, Myo10, Plxna2, Pih1d2, Btbd8, Luc7l2, Ttc13, Osbpl8, Tsc2, Ttc34, Wdr75, Gpr180, Camta1, Ttc39d, Eif4a1, Siae, Fam185a, Alkbh3, Kdm4a, Rpl21,
Zc3h18, H2bc4, Mrm1, Slc35b2, Ak2, Myc, Rsrc1, Commd6, Ric8b, Elp2, Wdfy1, Ube4b, Unc119, Arrdc3, Fmn2, Nup155, Nedd8, Trmt44, Fth1, Fa2h, Ifi204, Cdk5rap3, Pvr, Msmo1, Ppp6r1,
Lrig1, Pacrgl, Ankrd28, Epm2aip1, Tzmp1, Tbccd1, Smim13, Rps15, Zmym6, Kif1c, Trmt13, Amn1, Cpsf1, Tmpo, Rab1a, Tubb2a, Arpp19, Psmc2, Slc39a6, Rassf3, Eif1b, Mcoln1, Slc36a1, Vps51, Gorab,
Rab30, Tdrkh, Pgam5, Ppm1g, Kif6, Psmb1, Rab8b, Ddx6, Hbs1l, Itga9, Snx33, Cog5, Rfx5, Mapk13, Zfp664, Nmt1, Crem, Greb1l, Polr2g, Kmt2d, Zcwpw1, Focad, Tm2d2, Stx2, Rab26,
Pithd1, Zfp280d, Slc25a24, Aasdhppt, Psmd4, Uggt2, Dip2b, Fdxr, Napepld, Cat, Iars1, Glyr1, Atp13a1, Ca11, Nipbl, Cadm4, Lsp1, Ppwd1, Ccng1, Tma16, Vgll4, Fnip1, Mme, Cherp, Itga2b,
Derl2, Zfp646, Mrps18a, Rpl7, Elp1, Zgrf1, Smc4, Mtpap, Narf, Thada, Uevld, Mettl23, Pdgfa, Pign, Sugp1, Rpp21, Upf2, Timm9, Acacb, Tesmin, Cbx5, H2bc18, Atic, Cdk14, Gnaq,
Rlim, Rptor, Zfp866, Zbed4, Ldb1, Cisd2, Itgb5, Aamdc, Ttc28, Rin3, Irgm1, Fam13b, Snap23, Kpna7, Btbd7, Arl15, Rb1, Drc3, Osgin2, Rcc2, Dlg1, Rnf40, Nufip2, Ppp4r4, Pdcl,
Ccdc91, Rcn2, Atp5f1b, Laptm4a, Tpp2, Cnih3, Ahdc1, Scfd1, P4ha1, Ngly1, Tspan31, Sec63, Pxmp2, Shpk, Zrsr2, Gstcd, Prr5l, Zfp367, Zfp712, Zbtb24, Uhrf2, Abca7, Rbsn, Ctu2, Suclg1,
Pdcd5, Ndufb8, Sidt2, Homez, Gm3625, Dusp7, Nufip1, Gm3411, Oscp1, Rgs10, Snrpe, Znfx1, Hmmr, Arl16, Trim36, Slc25a51, Arid4b, Primpol, Psmd3, Spire2, Tmem186, Grk2, Ube2e3, Trim23, Rab11b,
Phf20l1, Ikzf5, Ppp2cb, Fry, Slc25a18, Ophn1, Rwdd4a, Ndc80, H2ac13, Selenop, Camk2n2, Gpr160, Nrp2, Ints2, H2az1, Cep55, Zbtb26, Bpnt2, Gnb2, Vasp, Ccn2, Fam90a1b, Lum, Cops7a, Abca5,
Zfp69, BC029722, Ankrd6, Kbtbd8, Scp2, Scaf4, Lama5, Cntln, Alg9, Kpna1, Entrep3, Gins1, Dguok, Nip7, Cdc42bpa, Nbn, Ppp4r3b, Mbd5, Tbc1d9, Zbtb3, Rabl6, Epn2, Dip2c, Wfdc3, Sstr4,
Rbm4b, Dus4l, Plekhg2, Urb2, Fbxl13, Slc25a16, Bzw1, Pbld1, Fzr1, Utp18, Glrx5, Bmpr1a, Cdc73, Alg2, Plcg1, Pwwp3a, Ccdc14, Trmt1, Kcnab1, Golim4, Zdhhc7, Dync1i2, Tmem198, Cldnd1, Ext1,
Gm12353, Ppp1r12c, Tbp, Clint1, Usp43, Dcakd, Slc44a1, Nupr2, Pdss1, Bub3, Ptrhd1, Aldh3a2, Gm26620, Calu, Gnb1, Pdcd2, Tbc1d31, Arid1a, Serinc5, Gm13283, Tulp3, Azi2, Rwdd2b, Wars2, Idh3g,
Cwc15, Arf3, Fam204a, Acy1, Nob1, Cry1, Kti12, Pou4f1, Rbm7, 2610028H24Rik, Ahctf1, S100pbp, Rnf157, Thap1, Itpr1, Heatr5a, Rasl12, Rtn4ip1, Pla2g15, Hscb, Atp6v0a4, Mcf2l, Ccndbp1, Zfp960, Cotl1,
Rtkn, B4galt1, Mrpl51, Rrp9, Xrn2, Ints14, Ran, Rbm33, Azin1, Fam221b, Vangl1, Tcp11l2, Ankib1, Tmem256, Ero1a, Psma1, Mrps31, Leprotl1, Atp6v1a, Tm2d3, Ogfrl1, Ythdf1, Nup54, Vrk2, Proser3,
Trim39, Rnf141, Irf2bp2, Gatad2b, Chac1, Zfp612, Plcg2, Plk5, Timm21, Vbp1, Erbin, Mapre1, Wdr62, Cdk10, Slc10a3, Itga4, Brox, Apool, Snx3, Csde1, Phlpp2, Slc25a39, Phb1, Lap3, Gfpt1,
Nherf1, Mea1, Odad1, Cenpa, Pltp, Irf5, Tspan2, Prim1, Zhx3, Ubox5, Psme2, Mrnip, Taf11, Hnrnpul1, Prkar1b, Hddc3, Ifrd2, Bmp2k, Cabin1, Rpl18, Qrfp, Man1c1, Tbx6, Carmil3, Ubxn11,
Pafah1b1, Mrpl21, Cmtm6, Zfp619, Dnase2a, Rps28, Zfp39, Atp12a, Rpsa, Arc, Cpne1, Kdm5b, Stra6, Uggt1, Pigb, Zfp384, Khsrp, Dlc1, Ptges2, Fen1, Fcsk, Gnl3l, Ppp1r36, H2ac20, Gart,
Rbp2, Nfkbid, Timm10, Cept1, Dnajb11, Zfp12, Dnm3, Dnajb1, Sdhd, Oxnad1, Ermardl1, Arl6ip6, Dnajb6, Tmem8b, Zcchc9, Dnajc30, Mfge8, Cdk8, Hells, Atg4d, Rhot1, Acbd3, Zfp438, Ehmt2, Gtsf1,
Itpka, Zc3h11a, Ccdc12, Gm20696, Zfp467, Eda, Rnf215, Hspa14, Rnf145, Tyw3, Aen, Gm9922, Caskin2, Golga4, Arap1, Kif17, Irf1, Ryr2, Lars2, Brinp3, Mapk6, Entpd2, Phf12, Rab40c, Lrp12,
Bcl2l1, Mylk, Ppp1r12b, Canx, Hp1bp3, Ptpn2, Nudt8, Spata13, Ppil6, Anapc10, H2ac22, Arhgap19, Usp28, Anapc16, Med11, Lbr, Atp5f1c, Spata31e2, Lamc1, Pgrmc2, Tada3, Rhoa, Phyhd1, F8a, Afg3l1,
Ermardl2, Cox19, Ubl7, Chordc1, Ccl25, Dusp6, Dio3, Acot13, Micall2, Nudt18, Mndal, Ston1, Mob2, Rnf227, Naa12, Cpsf7, Mapk1ip1l, Mast2, Galnt11, Ctdp1, Ncapd2, Gpr158, Lcmt2, Spred1, Shisa4,
2410002F23Rik, Ppp1r12a, Sfrp2, Lrwd1, Kmt2a, Glb1l, Elf1, Zdhhc3, Uxs1, Hacl2, Ece1, Asic5, Ythdc1, Cdk5rap1, Gdap1, Zfp668, Hspa4l, Aldh5a1, Ston2, Nckap5l, Tmem220, Recql5, Abhd10, Ankrd54, 4933430I17Rik,
Trappc6b, Mtrr, Ints6, Twsg1, Iffo2, Fbxo5, Slc38a6, Bach2, Bdkrb2, Smim33, Mtmr6, Sh3bp5, Cog4, Rnf111, Kidins220, Nr4a2, Yipf4, Wdr26, Fbxo45, Ccdc102a, Ap2b1, Cdc25c, Zbtb17, Taf8, Ddx41,
Coro6, Lrr1, Exoc3l4, Sec23a, Mien1, Efna3, Pou5f1, Cnn2, Hykk, Top2a, Pdcd4, Dync1li2, Rps14, Spryd7, Atxn1, Map2k1, Myo19, Osbp2, Hipk1, Thbs3, Fxyd5, B3galt2, Trappc11, Tedc1, Cdk11b,
Cmtm8, Tmem65, Rtel1, Cgrrf1, Grina, Ints13, Slc25a53, Wdr91, Lmbr1l, Cdnf, Pigp, Paip2b, Rrp8, Bst2, Drc8, Tmed9, Tmem169, Acads, Rprd1a, Peli1, Churc1, Mrps26, Glt28d2, Zfc3h1, Akr1b1,
Tbl2, Coq8a, Brdt, Dhodh, Mical1, Manf, Herc4, Ccdc157, Phf14, Tie1, Inpp5k, Xntrpc, Scaf1, Sumo3, Cacfd1, Fmc1, Usp5, Pask, Secisbp2, Cul2, Nrxn2, Orai1, Pmm2, Hdhd5, Prodh,
Zfp768, Gm10722, Cox7a2, H2az2, Qtrt2, Smdt1, Rmi2, Tsen54, Epm2a, Galr3, Sf3a3, Gm5444, Poln, Ptprr, Zfp36, Itfg1, Acox1, Rras, Pdcd6ip, Dpysl2, Smim8, Hadhb, Gcc1, Phpt1, Kmt5a
